fatty acid homeostasis
Arabidopsis thaliana, Gene Ontology annotations

Any process involved in the maintenance of an internal steady state of fatty acid within an organism or cell.

Identifier: GO:0055089
Parent terms: is a lipid homeostasis
Aspect: biological process
Evidence codes: IMP mutant phenotype

Genes annotated directly (8):
- MYB115 (myb domain protein 115): involved in, IMP PMID:27681170
- AT3G02610 (plant stearoyl-acyl-carrier desaturase family protein): involved in, IMP PMID:27681170
- SMO1-1 (sterol-4alpha-methyl oxidase 1-1): involved in, IMP PMID:28500265; IMP PMID:31341004
- AT5G16230 (Plant stearoyl-acyl-carrier-protein desaturase family protein): involved in, IMP PMID:27681170
- ACBP1 (acyl-CoA binding protein 1): involved in, IMP PMID:28500265; IMP PMID:29288621
- SMO1-2 (sterol C4-methyl oxidase 1-2): involved in, IMP PMID:29288621; IMP PMID:31341004
- MYB118 (myb domain protein 118): involved in, IMP PMID:27681170
- AT4G24160 (alpha/beta-Hydrolases superfamily protein): acts upstream of or within, IMP PMID:20876112
